Organism: Homo sapiens
Source: miEAA, miRPathDB GO Biological process mature

microRNAs (9):
- hsa-miR-133a-3p
- hsa-miR-133b
- hsa-miR-196b-5p
- hsa-miR-200b-3p
- hsa-miR-200c-3p
- hsa-miR-203a-3p
- hsa-miR-205-5p
- hsa-miR-206
- hsa-miR-33b-5p

microRNA set: membrane depolarization
